GLC7
Saccharomyces cerevisiae, Enrichr library PPI Hub Proteins

Set type: proteins that physically interact with the named protein or belong to its complex
Resource: http://amp.pharm.mssm.edu/X2K

Genes (154):
ABF1, ACT1, ADE16, ADE17, ADH4, AFR1, AHP1, AIR1, ASK10, AVO1, BCK2, BDF2, BMH1, BMH2, BNI4, BUD14, BUD21, BUD27, CCR4, CDC10, CDC11, CDC12, CDC123, CDC14, CDC3,
CFT1, CFT2, CIC1, CKA1, CKA2, CKB1, CKB2, CLU1, CRT10, ENO1, ERB1, FIN1, FIP1, FPR3, FPR4, GAC1, GAL83, GCD11, GCN5, GEP4, GIP1, GIP2, GIP3, GIP4, GLC7,
GLC8, GPH1, GSY1, GSY2, HAS1, HCA4, HER1, HHF1, HHT1, HRR25, HSP12, HSP60, HTB2, IMP2, IMP2', JIP4, KEL1, KEL2, KIN1, KIN2, LGE1, LOC1, MAM33, MDH1, MHP1,
MPE1, NIP7, NOC3, NOG1, NOP2, NOP7, NSA1, NUG1, PAN1, PAP1, PDC1, PDC5, PEP3, PEP5, PEX31, PFS2, PGK1, PIG2, POL2, PPP1R1A, PPP1R2, PPZ1, PSK1, PTA1, PTI1,
REF2, REG1, RIF1, RLP7, RNR1, RPF2, RPP2A, RRP1, RRP17, RRS1, RSC4, SCD5, SDS22, SEC1, SEC17, SEC9, SEN1, SET3, SET5, SFG1, SHS1, SIS1, SNF1, SOL1, SOL2,
SPB1, SSA1, SSA2, SSA3, SSB1, SSB2, SSD1, SSE1, SSU72, SUI2, SUI3, SWD2, SWE1, SYC1, SYN8, TIF6, TOR2, TUB2, UGP1, URA2, UTP7, VAM6, VHS1, VPS41, YPI1,
YPP1, YSH1, YTH1, YTM1
